microRNA set: lung morphogenesis
Species: Homo sapiens
Database: miEAA, miRPathDB GO Biological process mature

microRNAs (11):
hsa-miR-199a-5p hsa-miR-200a-3p hsa-miR-196b-5p hsa-miR-101-3p hsa-miR-9-3p hsa-miR-181a-5p hsa-miR-19a-3p hsa-miR-130a-3p hsa-miR-875-5p hsa-miR-324-3p hsa-miR-4313
